Gene group: Sialic acid binding Ig like lectins (SIGLEC)
Species: Homo sapiens
Database: HGNC gene groups
Description: Siglecs (Sialic acid-binding immunoglobulin-type lectins) are cell surface proteins that bind sialic acid. They are found primarily on the surface of immune cells and are a subset of the I-type lectins. There are 14 different mammalian Siglecs, providing an array of different functions based on cell surface receptor-ligand interactions. References: PMID:35989204.
Identifier: HGNC group 745
Parent terms: subgroup of Immunoglobulin like domain containing; subgroup of Ig-like cell adhesion molecule family

Members (29):
- SIGLEC5 (sialic acid binding Ig like lectin 5)
- SIGLEC1 (sialic acid binding Ig like lectin 1)
- SIGLEC15 (sialic acid binding Ig like lectin 15)
- SIGLEC29P (sialic acid binding Ig like lectin 29, pseudogene)
- SIGLEC10 (sialic acid binding Ig like lectin 10)
- SIGLEC14 (sialic acid binding Ig like lectin 14)
- SIGLEC22P (sialic acid binding Ig like lectin 22, pseudogene)
- SIGLEC9 (sialic acid binding Ig like lectin 9)
- SIGLEC25P (sialic acid binding Ig like lectin 25, pseudogene)
- SIGLEC31P (sialic acid binding Ig like lectin 31, pseudogene)
- SIGLEC18P (sialic acid binding Ig like lectin 18, pseudogene)
- SIGLEC26P (sialic acid binding Ig like lectin 26, pseudogene)
- SIGLEC16 (sialic acid binding Ig like lectin 16 (gene/pseudogene))
- SIGLEC27P (sialic acid binding Ig like lectin 27, pseudogene)
- CD22 (CD22 molecule)
- SIGLEC17P (sialic acid binding Ig like lectin 17, pseudogene)
- SIGLEC12 (sialic acid binding Ig like lectin 12)
- SIGLECL1 (SIGLEC family like 1)
- SIGLEC7 (sialic acid binding Ig like lectin 7)
- SIGLEC30P (sialic acid binding Ig like lectin 30, pseudogene)
- MAG (myelin associated glycoprotein)
- CD33 (CD33 molecule)
- SIGLEC8 (sialic acid binding Ig like lectin 8)
- SIGLEC24P (sialic acid binding Ig like lectin 24, pseudogene)
- SIGLEC6 (sialic acid binding Ig like lectin 6)
- SIGLEC21P (sialic acid binding Ig like lectin 21, pseudogene)
- SIGLEC20P (sialic acid binding Ig like lectin 20, pseudogene)
- SIGLEC11 (sialic acid binding Ig like lectin 11)
- SIGLEC28P (sialic acid binding Ig like lectin 28, pseudogene)
